AKAP6 (Homo sapiens): relations recorded in MSigDB transcription factor motif sets

AKAP6 has its expression controlled by GATA4; STAT1; STAT2; TP53.